# inositol-2,4,5-triphosphate 5-phosphatase activity

Organism: Candida dubliniensis CD36
Source: Gene Ontology annotations
Aspect: molecular function
Evidence codes: IEA electronic annotation

Catalysis of the reaction: 1D-myo-inositol 2,4,5-trisphosphate + H2O = 1D-myo-inositol 2,4-bisphosphate + phosphate.

Genes annotated directly (1):
- CD36_22490 (phosphatidylinositol-3-/phosphoinositide 5-phosphatase): enables, IEA

Identifier: GO:1990640
Parent terms: is a inositol trisphosphate phosphatase activity
